Organism: Mus musculus
Source: miEAA, miRWalk GO mature

microRNAs (1):
mmu-miR-122-5p

microRNA set: GO0034363 intermediate density lipoprotein particle
